# vitamin E binding

Organism: Mus musculus
Source: Gene Ontology annotations
Aspect: molecular function
Evidence codes: IBA biological aspect of ancestor; IDA direct assay; IEA electronic annotation; ISO sequence orthology; ISS sequence or structural similarity; TAS traceable author statement

Binding to a vitamin E, tocopherol, which includes a series of eight structurally similar compounds. Alpha-tocopherol is the most active form in humans and is a powerful biological antioxidant.

Genes annotated directly (3):
- Npc1l1 (NPC1 like intracellular cholesterol transporter 1): enables, ISO
- Ttpa (tocopherol (alpha) transfer protein): enables, TAS PMID:11076932; IDA PMID:23599266; IBA; ISO; 1 more
- Afm (afamin): enables, ISS; IBA; IEA; ISO

Identifier: GO:0008431
Synonyms: tocopherol binding
Parent terms: is a vitamin binding; is a heterocyclic compound binding
